Transcription factor: NR4A3 (nuclear receptor subfamily 4 group A member 3)
Species: Homo sapiens
Database: ChEA3 tissue library, muscle
Content: genes co-expressed with the factor in samples of this tissue

Co-expressed genes (300):
PPARGC1A, SLC19A2, RPL18AP2, ZNF331, SLC22A5, SLC25A25, NR4A1, LONRF3, RP11-17G11.1, ETS2, RP11-392A14.9, RP11-426K3.1, APOLD1, UCN, FAM181A, AP000925.2, IL6R, MPZL2, CPEB4, NR4A2, SIK2, OR8R1P, SLCO4A1, DPEP2, F5,
PDK4, PDE4D, CYREN, PRODH, PLEKHG1, ZCCHC2, HEMK1, BHLHE40, ALDH7A1P2, RP13-39P12.2, CHMP1B, TMEM140, RP1-206D15.5, AC012066.1, MYO18A, RP11-288H12.3, AC017028.1, ETF1P2, PDE7A, MAFF, CFAP100, PCNT, C8G, SDCBPP1, SOCS7,
SPPL2C, SLC28A1, HNRNPA1P66, EIF4E2P1, CTD-2146O16.1, C9orf72, RP11-44D5.1, GPAT3, OR52N1, SAMD14, C5AR1, SBK3, PRSS38, ZNF750, TBC1D8, ANO2, NFIL3, RP11-309L24.4, PFKFB3, ADAMTS9, DGKD, BMAL1, SLC15A4, SLC10A6, SMG1P4,
NPIPB4, FOSL2, NOCT, SMG1P3, LCN6, TATDN1P1, FOXO1, LPIN1, ZBTB43, PPP1R27, MAST4, PPM1L, SMG1P1, DENND4A, RP11-47G11.2, MARK2P8, PDE4B, RP11-40A7.2, LARP4, PRKAG2, FAM131A, SELP, RLIMP1, RP11-2H8.4, RNF122,
WDR91, GTF2IRD1, HPR, TRIM63, ZBTB38, SMG1, KCP, RP11-16E23.4, AL596220.1, STH, ABRA, BTG2, CTD-3088G3.8, MPV17L, MARK2P17, HIVEP2, AVPR1A, LRRTM2, RNF114, SIK3, ZBTB48, USP36, RELT, ITIH3, NODAL,
IRF2BP2, FNIP2, HDC, FCF1P5, OTUD1, RALGAPA2, PLEKHA1, AC013410.1, BMPR1AP1, FOXN4, AMD1P3, RP4-791K14.2, HDAC4, RPL7L1P3, RP11-346I3.2, AC007136.1, DOC2B, CLEC1A, RP11-315D13.1, SLED1, RETREG1, SLC7A5P2, PHYKPL, AC013474.4, ARHGAP26,
RP11-356I18.1, GPR179, NSUN4, EYA4, SLC25A18, ZNF442, TNFRSF1B, TANGO2, NPIPB5, DUSP1, ZFAND5, RPS20P22, ZBTB16, MESTP1, ADCYAP1, AC093826.1, GS1-115G20.2, PRKCE, FGF6, XIRP1, PTTG2, USP31, ZNF460, AC092881.1, RP11-317F20.2,
EGF, HSPE1P21, IP6K3, ZNF962P, EVA1C, AC073072.1, CH17-60O17.11, IGHVII-44-2D, ST3GAL5, CSRNP1, MAP2K6, STEAP4, VAV1, ARID5A, FBXO34, CX3CL1, AL356053.1, DIP2C-AS1, RP1-196A12.1, OR7E46P, NPIPB9, AC090154.1, COX5BP2, RP11-214J9.1, GDNF,
AC073657.1, POLR2J2, ITM2BP1, AC004953.1, AC069542.1, C9orf153, AC016549.1, CCDC7, NOS3, GPCPD1, SOCS3, STAT3, P2RY6, GPR141, DENND3, GIMAP5, FLCN, KLHL40, AC005086.2, KANK1, DBIL5P, AC005105.2, BRD7P4, RP11-420A21.1, IRF1,
LRMDA, ADAMTS4, ITIH1, SCHIP1, LRG1, ATXN7, HOGA1, RREB1, GPR183, EIF2AK3, CTB-159G17.3, RBKS, ACKR1, CLIP1, AC004824.1, AC004824.2, KCNG2, SMYD4, PNRC1, CDC37L1, RP11-500M8.7, ACSL1, ACACB, CYTH4, SAMD4A,
RNF19A, RP11-188C12.2, TP63, RAPGEF5, RP11-613M10.8, MARK2P6, RP11-3K24.3, TRIB1, ARIH1, AL132640.1, NRIP1, IFNK, NECTIN4-AS1, NR1I3, PALMD, AC016734.2, KARS1P3, ARL5C, SNN, CADM2, AC007347.1, MBP, DGKG, MBNL2, AL691477.1,
OXNAD1, MKNK2, PITPNC1, HSPBAP1, AL645728.1, CHD1, MCTP1, RTP3, DYRK1A, RASD1, RP3-453I5.2, PDLIM3, AC131263.1, PHF20, GNA13, ASB2, RIMBP3C, PEBP1P3, DNAJC27, CRISPLD2, GABPB2, RPL7P21, KLHL21, ZNF91, GCNA
